FOXO3A
Homo sapiens, Harmonizome dataset MotifMap Predicted Transcription Factor Targets

forkhead box O3. This gene belongs to the forkhead family of transcription factors which are characterized by a distinct forkhead domain. This gene likely functions as a trigger for apoptosis through expression of genes necessary for cell death. Translocation of this gene with the MLL gene is associated with secondary acute leukemia. Alternatively spliced transcript variants encoding the same protein have been observed. [provided by RefSeq, Jul 2008] (NCBI Entrez Gene Database, 2309)

Set type: transcription factor
Association: target gene-transcription factor associations predicted using known transcription factor binding site motifs
Measurement: association by computational motif search

Genes (7):
- B3GLCT (beta 3-glucosyltransferase)
- CDK15 (cyclin dependent kinase 15)
- MIR4801 (microRNA 4801)
- NPEPPS (aminopeptidase puromycin sensitive)
- PEX5L (peroxisomal biogenesis factor 5 like)
- PPP2R2A (protein phosphatase 2 regulatory subunit Balpha)
- PRDM1 (PR/SET domain 1)
